muscle cell of A1-7 lateral transverse muscle 3
Drosophila melanogaster, FlyBase phenotype annotations (phenotypic class, or the anatomical structure affected)

Any muscle cell (FBbt:00005074) that is part of some A1-7 lateral transverse muscle 3 (FBbt:00058455).

Identifier: FBbt:00000629
Synonyms: A1-7 LT3 cell; A1-7 pet3 cell; muscle cell of A1-7 pleural external transverse 3
Parent terms: is a A1-7 lateral transverse muscle cell; is a muscle cell of lateral transverse muscle 3; part of A1-7 lateral transverse muscle 3
Child terms with annotated genes: muscle cell of abdominal 1 lateral transverse muscle 3 (3); muscle cell of abdominal 2 lateral transverse muscle 3 (5); muscle cell of abdominal 3 lateral transverse muscle 3 (5); muscle cell of abdominal 4 lateral transverse muscle 3 (5); muscle cell of abdominal 5 lateral transverse muscle 3 (5); muscle cell of abdominal 6 lateral transverse muscle 3 (5); muscle cell of abdominal 7 lateral transverse muscle 3 (5)

Genes whose perturbation gives this phenotype (2):
- cdm (cadmus): cdm<BG02608> PMID:14602676
- drl (derailed): drl<R343> PMID:11150355

Further genes annotated to more specific terms (4):
- Dr (Drop)
- ap (apterous)
- pon (partner of numb)
- insc (inscuteable)
